Phenotype: Lack of facial subcutaneous fat
Species: Homo sapiens
Database: Human Phenotype Ontology gene annotations
Identifier: HP:0005320
Synonyms: Lack of facial fat below the skin
Parent terms: is a Minimal subcutaneous fat

Genes with this phenotype in their diseases (2):
- CAV1 (caveolin 1): partial lipodystrophy, congenital cataracts, and neurodegeneration syndrome (OMIM:606721)
- KCNJ6 (potassium inwardly rectifying channel subfamily J member 6): Keppen-Lubinsky syndrome (OMIM:614098, 2/3)
